Organism: Mus musculus
Source: Alliance of Genome Resources disease annotations
Evidence codes: IEA electronic annotation

Associated genes (1):
- Eno3 (enolase 3, beta muscle): implicated via orthology, IEA based on ENO3 (Hsa)

Disease: glycogen storage disease XIII
A glycogen storage disease that has material basis in homozygous or compound heterozygous mutation in the ENO3 gene, which encodes beta-enolase, on chromosome 17p13.
Identifier: DOID:0061288
Synonyms: ENO3-RELATED CONDITION; Enolase 3 Deficiency; Enolase-Beta Deficiency; GLYCOGEN STORAGE DISEASE DUE TO MUSCLE BETA-ENOLASE DEFICIENCY; GSD13; GSD XIII
Parent terms: is a autosomal recessive disease; is a glycogen storage disease
